# positive regulation of epithelial cell differentiation

Organism: Rattus norvegicus
Source: Gene Ontology annotations
Aspect: biological process
Evidence codes: IDA direct assay; IEA electronic annotation; IEP expression pattern; ISO sequence orthology; ISS sequence or structural similarity

Any process that activates or increases the frequency, rate or extent of epithelial cell differentiation.

Genes annotated directly (9):
- Acvrl1 (activin A receptor like type 1): acts upstream of, ISO
- Bmp4 (bone morphogenetic protein 4): involved in, IEA
- Cdkn2b (cyclin-dependent kinase inhibitor 2B): involved in, IEP PMID:17158884
- Commd5 (COMM domain containing 5): involved in, IDA PMID:12620924
- Foxn1 (forkhead box N1): involved in, IEA; ISO
- Gdf2 (growth differentiation factor 2): involved in, IEA; ISO
- Mir204 (microRNA 204): involved in, ISO
- Notch1 (notch receptor 1): involved in, IEA
- Sox9 (SRY-box transcription factor 9): acts upstream of or within, ISO | involved in, ISS

Genes annotated directly: acts upstream of or within, ISO (5):
- Ctnnb1 (catenin beta 1)
- Dmbt1 (deleted in malignant brain tumors 1)
- Pax6 (paired box 6)
- Sox2 (SRY-box transcription factor 2)
- Wnt10b (Wnt family member 10B)

Further genes annotated to more specific terms (67):
- Alox15b (arachidonate 15-lipoxygenase, type B)
- Atoh1 (atonal bHLH transcription factor 1)
- Atoh8 (atonal bHLH transcription factor 8)
- Bad (BCL2-associated agonist of cell death)
- Bmp2 (bone morphogenetic protein 2)
- Bmp6 (bone morphogenetic protein 6)
- Btg1 (BTG anti-proliferation factor 1)
- Cd24 (CD24 molecule)
- Cops3 (COP9 signalosome subunit 3)
- Cyp27b1 (cytochrome P450, family 27, subfamily b, polypeptide 1)
- Dsg1 (desmoglein 1)
- Dsp (desmoplakin)
- Etv2 (ETS variant transcription factor 2)
- Etv4 (ETS variant transcription factor 4)
- Fgf2 (fibroblast growth factor 2)
- Foxa3 (forkhead box A3)
- Foxc1 (forkhead box C1)
- Foxj1 (forkhead box J1)
- Gdnf (glial cell derived neurotrophic factor)
- Ipo7 (importin 7)
- Kdf1 (keratinocyte differentiation factor 1)
- Krt14 (keratin 14)
- Lef1 (lymphoid enhancer binding factor 1)
- Lhx1 (LIM homeobox 1)
- Lif (LIF, interleukin 6 family cytokine)
- Macroh2a1 (macroH2A.1 histone)
- Macroh2a2 (macroH2A.2 histone)
- Med1 (mediator complex subunit 1)
- Mesp1 (mesoderm posterior bHLH transcription factor 1)
- Mir125b1 (microRNA 125b-1)
- Mir125b2 (microRNA 125b-2)
- Mir126a (microRNA 126a)
- Mir150 (microRNA 150)
- Mir181a-1 (microRNA 181a-1)
- Mir181a2 (microRNA 181a-2)
- Mir181b1 (microRNA 181b-1)
- Mir181b2 (microRNA 181b-2)
- Mir200c (microRNA 200c)
- Mir21 (microRNA 21)
- Mir34a (microRNA 34a)
- Mir99b (microRNA 99b)
- Mrtfa (myocardin related transcription factor A)
- Ncoa3 (nuclear receptor coactivator 3)
- Nme2 (NME/NM23 nucleoside diphosphate kinase 2)
- Numa1 (nuclear mitotic apparatus protein 1)
- Ovol2 (ovo-like zinc finger 2)
- Pax2 (paired box 2)
- Pax8 (paired box 8)
- Pkp1 (plakophilin 1)
- Prkch (protein kinase C, eta)
- Prom1 (prominin 1)
- Ptch1 (patched 1)
- Ptch2 (patched 2)
- Rfx3 (regulatory factor X3)
- Rptor (regulatory associated protein of MTOR, complex 1)
- Serpine1 (serpin family E member 1)
- Sfn (stratifin)
- Sfrp4 (secreted frizzled-related protein 4)
- Sprr5 (small proline rich protein 5)
- Sult2b1 (sulfotransferase family 2B member 1)
- Tmem100 (transmembrane protein 100)
- Tp73 (tumor protein p73)
- Trim16 (tripartite motif-containing 16)
- Vdr (vitamin D receptor)
- Vezf1 (vascular endothelial zinc finger 1)
- Wfdc2 (WAP four-disulfide core domain 2)
- Zeb2 (zinc finger E-box binding homeobox 2)

Identifier: GO:0030858
Synonyms: up regulation of epithelial cell differentiation; up-regulation of epithelial cell differentiation; upregulation of epithelial cell differentiation
Parent terms: is a regulation of epithelial cell differentiation; is a positive regulation of cell differentiation
Regulates: positively regulates epithelial cell differentiation
Child terms with annotated genes: positive regulation of endothelial cell differentiation (22); positive regulation of epidermal cell differentiation (31); positive regulation of hepatocyte differentiation (3); positive regulation of mesenchymal to epithelial transition involved in metanephros morphogenesis (4); positive regulation of lung ciliated cell differentiation (3); positive regulation of lens fiber cell differentiation (2); positive regulation of neuroepithelial cell differentiation (7); positive regulation of type B pancreatic cell development (2); positive regulation of nephron tubule epithelial cell differentiation (3)
